3',5'-cGMP-stimulated cyclic-nucleotide phosphodiesterase activity
Homo sapiens, Gene Ontology annotations

Catalysis of the reaction: nucleoside 3',5'-cyclic phosphate + H2O = nucleoside 5'-phosphate; catalytic activity is increased in the presence of cGMP.

Identifier: GO:0004118
Parent terms: is a 3',5'-cyclic-nucleotide phosphodiesterase activity
Aspect: molecular function
Evidence codes: IBA biological aspect of ancestor; IDA direct assay

Genes annotated directly (3):
- PDE11A (phosphodiesterase 11A): enables, IDA PMID:19689430; IBA
- PDE2A (phosphodiesterase 2A): enables, IDA PMID:17329248; IDA PMID:19689430; IBA
- PDE10A (phosphodiesterase 10A): enables, IDA PMID:19689430; IBA
